Organism: Rattus norvegicus
Source: Gene Ontology annotations
Aspect: biological process
Evidence codes: IEA electronic annotation; ISO sequence orthology

Genes annotated directly (2):
- Aim2 (absent in melanoma 2): involved in, IEA; ISO
- Casp1 (caspase 1): involved in, ISO

GO term: AIM2 inflammasome complex assembly
The aggregation, arrangement and bonding together of a set of components to form the AIM2 inflammasome complex.
Identifier: GO:0140970
Parent terms: is a protein-containing complex assembly
